Organism: Mus musculus (genes given as human orthologs)
Source: Harmonizome dataset Allen Brain Atlas Adult Mouse Brain Tissue Gene Expression Profiles
Set type: tissue
Association: gene-tissue associations by differential expression of gene across tissues
Measurement: gene expression by in situ hybridization

High expression (287):
FFAR3, OR2B11, UGDH, VAMP4, PSD4, ZNF726, TTPA, GSTCD, TBC1D22A, DDX4, GPR20, AIRIM, B3GAT3, TRPM1, DSG4, PI15, ZNF175, GRIN2D, TRNT1, GCFC2, C14orf180, ADAM17, SLCO4C1, LRR1, EFCAB7,
DNAAF19, CLMB, PPIE, ANG, UGT2A2, BTBD16, PIGL, BCL10, TMPRSS3, SPINK1, PBK, BBOF1, AJUBA, KRTAP13-2, GMPPB, C2CD4C, CTPS1, SLC13A2, TBC1D14, RAB34, TTN, NEUROG1, AGXT2, SARS2, SV2A,
ANKRD44, SNAPC2, NPAS1, RIBC1, NRIP2, TEX36, MBOAT1, EPHA8, ZNF566, DDX31, MICOS10, IRF6, GPR160, MBNL1, HEXIM2, LRRCC1, TSTD2, ZNF560, DCP2, HCRTR2, PCGF5, MPL, BTN2A2, INIP, FCRL1,
CLEC4M, MIA2, OR2AG1, PIGY, SPIN4, PYGM, CAVIN4, CXCL6, POLE, CDC7, PLB1, ZBTB11, PTPN11, ANO4, KIF20A, OR11H6, INSC, F2RL2, SP1, ZNF606, GPT2, FXYD3, PAPLN, TMEM87A, SLU7,
SCN3A, H2AJ, ZCCHC17, LTA4H, GLS2, CLDND2, NDC1, SLC10A3, POFUT1, CD83, TIMM23, H2BC7, TACC3, OR13C8, MRGBP, HNRNPA2B1, CLEC5A, IL33, STAG3, UPF3B, MRM3, PITX2, TINF2, CAPRIN2, IL10,
PPARA, AGGF1, TCERG1, MROH6, PATE2, QRFPR, MTMR2, KIZ, PRSS21, PLD5, NKRF, EIF4A2, ADRA2B, IGBP1, ALDH5A1, NCAPG2, DDX11, FAM81B, UNC5B, SNAPC5, MYO3B, LIMK1, SPACA9, SHCBP1, KNTC1,
RFX6, OR52B4, TAS2R10, MASTL, MED1, SLC67A1, USH2A, NTAQ1, ZNF407, ZNF395, MITD1, BMPER, MGST2, FBXO9, CHORDC1, NUDT13, COL16A1, RBPMS2, PAX3, CDH24, ANXA10, THAP4, SULT6B1, ACTL7A, DNAAF2,
HILPDA, FGF21, NMRK2, ZNF329, SPATS1, ZNF655, IFT43, OR4K5, NBAS, LRFN3, GSTK1, SLC45A1, SCG5, COX7A2L, ADAMTS16, NFKBIB, MYRF, MAGEB5, ALDH1A2, FN3K, TNFSF13, SEMA4D, PLAC8L1, STK32B, THOC5,
NT5C3A, ZNF23, MSL3, RTKN, TRIM59, CFAP20DC, CREBZF, NLRC5, BLOC1S6, PIK3R6, GALC, FGF23, C11orf91, GNRHR, WDR75, KBTBD3, FAM89A, MARCHF3, AFP, TDP2, MRPS9, GALNT6, SNX30, RCAN2, SSBP1,
ANKRD61, CFAP97, RPS15A, RNF111, ABCG8, SLFN12L, GABPB1, PHLPP1, TEKTL1, TMEM45B, S100A8, CUL9, FYTTD1, EPHB1, RMDN2, HTR2C, OPALIN, SERPINB9, EPHA10, SETX, LTBP3, ESRRB, METTL15, SLC15A4, MDH1,
MKRN1, PRSS41, LSG1, CLCF1, SACK1D, ZNF205, PRIM1, FEZ2, PDP2, PDCD1LG2, DDX59, LLGL1, ERBB3, GTSF1, CUBN, PPP2R3A, MS4A8, RGS6, NXPE3, TUBGCP3, TRIP11, ERMARD, TMEM258, TMEM127, GPR35,
PMS1, DMBX1, GJB3, CXCL2, ERGIC2, RNASE1, BATF, ODAD2, NSUN4, REG1B, TRMU, LEFTY2

Low expression (269):
EGFL6 STX2 SHBG KRT24 TBCK OR5I1 C19orf25 CST9L FRG1 ZNF446 RSPO2 MYH3 IL16 ADH1C ZBTB44 CDH26 ROR1 MOB1B LCLAT1 FOXO1 FNDC3B SSC4D CNTD1 TLR6 TTR
C1orf56 BCL2L10 DHX40 SDCBP2 INSRR RNF7 SLC4A11 REM2 AHSG F2 FBXO48 LAMA3 CNTF CISD3 HABP2 KRT27 GBP4 CEP152 BCL7C TSPAN31 IL12RB2 PLA2G10 TMEM267 FOXR1 SLC68A1
SARDH COMMD1 RFTN2 PRELID2 HTR3A SDR16C5 ATAD2 NEK5 TMEM237 RNF144B CCDC80 FMO5 GSDMA HOXA7 PCDH8 MYO1E LY86 ZFP41 FAIM ESR2 TAS2R42 CLDN10 DDR2 ZNF362 SLC45A2
BCL9L STRA6 ATP6V0A4 CNKSR2 MRC2 C11orf86 LTF L3HYPDH HEATR6 TRIM27 MYL2 JMJD4 NIPSNAP3A AMACR CYP3A7 KMO HPSE HAO1 SNTA1 MPPED2 PROC NUAK1 NSMCE1 ZNF474 PADI1
IL2RB IRX4 CRIPTO MS4A1 HIVEP3 MBL2 DCBLD1 CD28 PCK2 PRKAA2 HBP1 CEP162 CIP2A ERMAP MANBAL RASL11B ACTN4 PPAT LRRC40 LRRK2 MAGT1 STEAP1 IL17F CTDSPL TBL1X
FASLG TMCO4 XYLB TMEM101 GSAP MTR OTOL1 OR13A1 PRDX4 IL10RA LARP1 GET4 GGT6 PRSS22 BCORL1 ACER1 MTX1 PARP14 DUSP18 ABHD5 FXYD1 AQR DPPA2 SMYD4 GPR174
MYOZ1 PPFIA2 STK4 CCL2 ZNF770 ZDHHC18 SLC22A12 TBX4 ANKLE1 RNF20 ZNF148 DHRS7C UHRF2 FARS2 TOR1A FAM47A ZFAND5 CLCA1 SMG5 WFDC9 BRMS1 BUB1 SSMEM1 ADH7 BLOC1S3
TCIM METRNL PLEKHO2 MYBPC2 GASK1B TMEM9B RBMX C11orf24 THBS2 TXN CHRM4 FPR2 MAPK4 SLC39A6 SULT2B1 NLRP3 NNMT PCDHGA3 PCDHAC1 GDF9 MAPK15 RDM1 B3GNT7 TDRD3 LRRC30
PNP CYB5D2 FABP6 ARHGAP6 AEBP1 C1orf74 KCTD6 SLC35D4 IL21R CD86 JMJD8 CDKN2A THUMPD1 ACADM CASP3 CPXCR1 SEH1L CHLSN SLC3A2 DNASE2 MUCL3 KRT31 ITGB3BP STARD13 CEBPE
MFAP5 GTF3C4 RFC3 C8orf74 ARL15 BZW2 VNN1 FOXI2 SCFD2 IL20RA PIEZO2 IGFBP1 EPB41L5 AMER3 MFRP YIPF7 E2F8 LOC100129520 ADGRF2P KRT1 TAS2R13 RRH MPIG6B QPCT PCDHGC5
LAPTM4B SLC35F4 GPN2 KSR1 MTHFD1L PROCR AGBL1 TIMD4 OAS1 CBR4 BTBD9 RBP4 CEP57 ACSL4 GRAP2 CCDC122 ACVR2A NIPA2 BAIAP2L1

Gene list: intermediate stratum of CoPV
